Organism: Rattus norvegicus
Source: miEAA, miRBase Seed family mature

microRNAs (1):
rno-miR-140-5p

microRNA set: AGUGGUU
